Structure: C lineage cell
Species: Caenorhabditis elegans
Database: WormBase anatomy annotations
Description: A cell that is the C blast cell or is a lineal descendant of C.
Identifier: WBbt:0008588
Parent terms: is a Cell

Genes expressed here (2):
- aptf-2 (Transcription factor aptf-2): WBPaper00049578
- hlh-1 (Myoblast determination protein 1 homolog): WBPaper00032967
